Disease: ileus
Species: Xenopus tropicalis
Database: Alliance of Genome Resources disease annotations
Description: A condition caused by the lack of intestinal PERISTALSIS or INTESTINAL MOTILITY without any mechanical obstruction. This interference of the flow of INTESTINAL CONTENTS often leads to INTESTINAL OBSTRUCTION. Ileus may be classified into postoperative, inflammatory, metabolic, neurogenic, and drug-induced.
Identifier: DOID:8440
Synonyms: ileus of intestine
Parent terms: is a intestinal obstruction
Child terms with annotated genes: intestinal pseudo-obstruction (14)
Evidence codes: IEA electronic annotation

Associated genes (33):
- azgp1 (provisional) (alpha-2-glycoprotein 1, zinc-binding (provisional)): implicated via orthology, IEA based on HFE (Hsa)
- gucy2c (guanylate cyclase 2C): implicated via orthology, IEA based on GUCY2C (Hsa)
- hmox1 (heme oxygenase 1): marker via orthology, IEA based on Hmox1 (Rno)
- kit (KIT proto-oncogene receptor tyrosine kinase): marker via orthology, IEA based on Kit (Rno)
- LOC100490728 (major histocompatibility complex class I-related gene protein-like): implicated via orthology, IEA based on HFE (Hsa)
- mhc1-uaa (major histocompatibility complex, class I, UA alpha chain): implicated via orthology, IEA based on HFE (Hsa)
- mhc1-uba1.2 (major histocompatibility complex, class 1, UB alpha chain, subfamily 1, member 2): implicated via orthology, IEA based on HFE (Hsa)
- mhc1-uba12 (major histocompatibility complex, class 1, UB alpha chain, subfamily 12): implicated via orthology, IEA based on HFE (Hsa)
- mhc1-uba13 (major histocompatibility complex, class 1, UB alpha chain, subfamily 13, member 1): implicated via orthology, IEA based on HFE (Hsa)
- mhc1-uba13.2 (major histocompatibility complex, class 1, UB alpha chain, subfamily 13, member 2): implicated via orthology, IEA based on HFE (Hsa)
- mhc1-uba13.3 (major histocompatibility complex, class 1, UB alpha chain, subfamily 13, member 3): implicated via orthology, IEA based on HFE (Hsa)
- mhc1-uba13.4 (major histocompatibility complex, class 1, UB alpha chain, subfamily 13, member 4): implicated via orthology, IEA based on HFE (Hsa)
- mhc1-uba14 (major histocompatibility complex, class 1, UB alpha chain, subfamily 14): implicated via orthology, IEA based on HFE (Hsa)
- mhc1-uba15 (major histocompatibility complex, class 1, UB alpha chain, subfamily 15): implicated via orthology, IEA based on HFE (Hsa)
- mhc1-uba16 (major histocompatibility complex, class 1, UB alpha chain, subfamily 16, member 1): implicated via orthology, IEA based on HFE (Hsa)
- mhc1-uba16.2 (major histocompatibility complex, class 1, UB alpha chain, subfamily 16 member 2): implicated via orthology, IEA based on HFE (Hsa)
- mhc1-uba16.3 (major histocompatibility complex, class 1, UB alpha chain, subfamily 16, member 3): implicated via orthology, IEA based on HFE (Hsa)
- mhc1-uba2.2 (major histocompatibility complex, class 1, UB alpha chain, subfamily 2, member 2): implicated via orthology, IEA based on HFE (Hsa)
- mhc1-uba4 (major histocompatibility complex, class 1, UB alpha chain, subfamily 4): implicated via orthology, IEA based on HFE (Hsa)
- mhc1-uba5 (major histocompatibility complex, class 1, UB alpha chain, subfamily 5): implicated via orthology, IEA based on HFE (Hsa)
- mhc1-uba6 (major histocompatibility complex, class 1, UB alpha chain, subfamily 6, member 1): implicated via orthology, IEA based on HFE (Hsa)
- mhc1-uba7.2 (major histocompatibility complex, class 1, UB alpha chain, subfamily 7, member 2): implicated via orthology, IEA based on HFE (Hsa)
- mhc1-uba7.3 (major histocompatibility complex, class 1, UB alpha chain, subfamily 7, member 3): implicated via orthology, IEA based on HFE (Hsa)
- mhc1-uba7.4 (major histocompatibility complex, class 1, UB alpha chain, subfamily 7, member 4): implicated via orthology, IEA based on HFE (Hsa)
- mhc1-uba7.5 (major histocompatibility complex, class 1, UB alpha chain, subfamily 7, member 5): implicated via orthology, IEA based on HFE (Hsa)
- mhc1-uba7.6 (major histocompatibility complex, class 1, UB alpha chain, subfamily 7, member 6): implicated via orthology, IEA based on HFE (Hsa)
- mhc1-uca (major histocompatibility complex, class 1, UC alpha chain): implicated via orthology, IEA based on HFE (Hsa)
- mhc1-uda (major histocompatibility complex, class 1, UD alpha chain): implicated via orthology, IEA based on HFE (Hsa)
- mmp9.2 (matrix metallopeptidase 9 gene 2): marker via orthology, IEA based on Mmp9 (Rno)
- mr1l (major histocompatibility complex, class I-related like): implicated via orthology, IEA based on HFE (Hsa)
- nos3 (nitric oxide synthase 3): marker via orthology, IEA based on Nos3 (Rno)
- slc6a14 (solute carrier family 6 member 14, gene 1): implicated via orthology, IEA based on SLC6A14 (Hsa)
- slc6a14.2 (solute carrier family 6 member 14, gene 2): implicated via orthology, IEA based on SLC6A14 (Hsa)

Further genes annotated to more specific terms (14):
chrm3, mylk, myl9, spry2, acta2, myh11, pten, tlx2, flna, sgo1, lmod1, erbb3, rrm2b, nup35
